GO term: detection of temperature stimulus involved in sensory perception of pain
Species: Drosophila melanogaster
Database: Gene Ontology annotations
Description: The series of events involved in the perception of pain in which a temperature stimulus is received and converted into a molecular signal.
Identifier: GO:0050965
Synonyms: perception of pain, detection of temperature stimulus; perception of pain, sensory detection of temperature stimulus; perception of pain, sensory transduction of temperature stimulus; sensory detection of temperature stimulus during perception of pain; sensory detection of thermal stimulus during sensory perception of pain; sensory perception of pain, sensory detection of thermal stimulus
Parent terms: is a detection of temperature stimulus involved in sensory perception; part of sensory perception of pain
Aspect: biological process
Evidence codes: IDA direct assay; IMP mutant phenotype

Genes annotated directly (10):
- Ca-alpha1D (Ca[2+]-channel protein alpha[[1]] subunit D): involved in, IMP PMID:36200757
- Ncc69 (sodium chloride cotransporter 69): involved in, IMP PMID:36688373
- pain (painless): involved in, IMP PMID:12705873; IMP PMID:21909389
- Piezo (piezo): involved in, IMP PMID:36200757
- ppk (pickpocket): involved in, IMP PMID:36200757
- ppk26 (pickpocket 26): involved in, IMP PMID:36200757
- stj (straightjacket): involved in, IMP PMID:21074052
- subdued (subdued): involved in, IMP PMID:25505177; IMP PMID:36688373
- TrpA1 (Transient receptor potential cation channel A1): involved in, IMP PMID:21909389; IDA PMID:27749829
- wwk (white walker): involved in, IMP PMID:36688373
